positive regulation of microvillus assembly
Canis lupus familiaris, Gene Ontology annotations

Any process that activates or increases the frequency, rate or extent of microvillus assembly.

Identifier: GO:1903698
Synonyms: up regulation of microvillus assembly; up-regulation of microvillus assembly; upregulation of microvillus assembly
Parent terms: is a regulation of microvillus assembly; is a positive regulation of plasma membrane bounded cell projection assembly
Regulates: positively regulates microvillus assembly
Aspect: biological process
Evidence codes: IEA electronic annotation

Genes annotated directly (2):
- RAP2A (RAP2A, member of RAS oncogene family): involved in, IEA
- STK26 (serine/threonine kinase 26): involved in, IEA
